Organism: Homo sapiens
Source: Enrichr library Rummagene transcription factors
Set type: gene sets mined from supplementary tables of open-access papers
Resource: https://rummagene.com/

Genes (41):
ACSL3, ADD1, ANKRD33B, ATXN2, CAPN13, CEP120, CSNK2A2, DFFA, DMAC1, DPY30, DSTYK, DYNLT2B, EHD1, GBP1, GBP2, GBP3, HM13, IFIT3, IL18, KDM1A, LARP4B, MAP7D1, MED14, MEGF8, MINDY1,
NFKB1, PI4KA, PIKFYVE, RECQL5, RHOT2, SAMD11, SIKE1, SLC35D1, SMIM30, SNAPC2, SNX6, SQSTM1, SS18L2, TIMM10, TRAPPC6B, ZNF446

Gene list: PMC10243915-uxad037 Suppl Supplementary Table S1B-Table s3b.pdf-20-HNF1A HNF1A
Study: PMC10243915
